microRNA set: TPM4
Species: Homo sapiens
Database: miEAA, miRTarBase mature

microRNAs (54):
- hsa-let-7b-5p
- hsa-miR-1-3p
- hsa-miR-106a-5p
- hsa-miR-106b-5p
- hsa-miR-10a-5p
- hsa-miR-10b-5p
- hsa-miR-125a-5p
- hsa-miR-1290
- hsa-miR-17-5p
- hsa-miR-192-5p
- hsa-miR-20a-5p
- hsa-miR-20b-5p
- hsa-miR-215-5p
- hsa-miR-24-1-5p
- hsa-miR-24-2-5p
- hsa-miR-28-5p
- hsa-miR-3148
- hsa-miR-3160-3p
- hsa-miR-3167
- hsa-miR-3186-5p
- hsa-miR-3609
- hsa-miR-3691-5p
- hsa-miR-376b-5p
- hsa-miR-376c-5p
- hsa-miR-3911
- hsa-miR-4438
- hsa-miR-4477b
- hsa-miR-4496
- hsa-miR-4509
- hsa-miR-4514
- hsa-miR-4684-3p
- hsa-miR-4692
- hsa-miR-4696
- hsa-miR-4744
- hsa-miR-4752
- hsa-miR-4796-3p
- hsa-miR-504-5p
- hsa-miR-5089-3p
- hsa-miR-519d-3p
- hsa-miR-526b-3p
- hsa-miR-548ah-5p
- hsa-miR-582-5p
- hsa-miR-651-3p
- hsa-miR-6510-5p
- hsa-miR-6747-3p
- hsa-miR-6752-3p
- hsa-miR-6790-5p
- hsa-miR-6808-5p
- hsa-miR-6893-5p
- hsa-miR-7151-3p
- hsa-miR-8056
- hsa-miR-876-5p
- hsa-miR-93-5p
- hsa-miR-940
